Compound: DIMETHYLPINOCEMBRIN
Species: Homo sapiens
Database: Probes & Drugs

Targets (7):
- ABCG2 (ATP binding cassette subfamily G member 2 (JR blood group)): cellular pActivity 4.64
- ALDH1A1 (aldehyde dehydrogenase 1 family member A1): biochemical pActivity 4.55
- CYP3A4 (cytochrome P450 family 3 subfamily A member 4): biochemical pActivity 4.9
- HPGD (15-hydroxyprostaglandin dehydrogenase): biochemical pActivity 4.4
- HSD17B10 (hydroxysteroid 17-beta dehydrogenase 10): biochemical pActivity 4.5
- KDM4E (lysine demethylase 4E): biochemical pActivity 4.5
- MAPK1 (mitogen-activated protein kinase 1): biochemical pActivity 4.5
